decreased mean corpuscular hemoglobin concentration
Mus musculus (genes given as human orthologs), Harmonizome dataset MPO Gene-Phenotype Associations

less than the normal Hgb/Hct; the average hemoglobin concentration in a given volume of packed red cells, calculated from the hemoglobin therein and the hematocrit, in erythrocyte indices (Mammalian Phenotype Ontology, MP_0005642)

Link: http://www.informatics.jax.org/searches/Phat.cgi?id=MP:0005642
Set type: phenotype
Association: gene-phenotype associations from phenotyping studies of knockout mice
Measurement: association by various assays depending on phenotype

Genes (35):
- ANK1 (ankyrin 1)
- CAPN5 (calpain 5)
- CLK1 (CDC like kinase 1)
- DKK3 (dickkopf Wnt signaling pathway inhibitor 3)
- DNAJC19 (DnaJ heat shock protein family (Hsp40) member C19)
- EIF2B5 (eukaryotic translation initiation factor 2B subunit epsilon)
- EPS15 (epidermal growth factor receptor pathway substrate 15)
- ERFE (erythroferrone)
- EXOC6 (exocyst complex component 6)
- FBXO11 (F-box protein 11)
- GHRHR (growth hormone releasing hormone receptor)
- GPI (glucose-6-phosphate isomerase)
- GPRC5C (G protein-coupled receptor class C group 5 member C)
- HEPH (hephaestin)
- HPRT1 (hypoxanthine phosphoribosyltransferase 1)
- IREB2 (iron responsive element binding protein 2)
- KITLG (KIT ligand)
- LGMN (legumain)
- MYO1C (myosin IC)
- PPP1R15B (protein phosphatase 1 regulatory subunit 15B)
- PRKAG1 (protein kinase AMP-activated non-catalytic subunit gamma 1)
- RETREG3 (reticulophagy regulator family member 3)
- RNF10 (ring finger protein 10)
- RPSA (ribosomal protein SA)
- SACK1G (scaffolding CK1 anchoring protein G)
- SLC11A2 (solute carrier family 11 member 2)
- SLC38A10 (solute carrier family 38 member 10)
- SPTA1 (spectrin alpha, erythrocytic 1)
- STEAP3 (STEAP3 metalloreductase)
- TAL1 (TAL bHLH transcription factor 1, erythroid differentiation factor)
- TF (transferrin)
- TMEM68 (transmembrane protein 68)
- TMPRSS6 (transmembrane serine protease 6)
- TPI1 (triosephosphate isomerase 1)
- TRPC2 (transient receptor potential cation channel subfamily C member 2 (pseudogene))
